Pathway: CRH
Species: Homo sapiens
Database: NetPath, ConsensusPathDB

Genes (35):
- AKT1 (AKT serine/threonine kinase 1)
- ARRB1 (arrestin beta 1)
- ARRB2 (arrestin beta 2)
- CLTC (clathrin heavy chain)
- CREB1 (cAMP responsive element binding protein 1)
- CRH (corticotropin releasing hormone)
- CRHBP (corticotropin releasing hormone binding protein)
- CRHR1 (corticotropin releasing hormone receptor 1)
- CRHR2 (corticotropin releasing hormone receptor 2)
- ECE1 (endothelin converting enzyme 1)
- GNA11 (G protein subunit alpha 11)
- GNAI1 (G protein subunit alpha i1)
- GNAI2 (G protein subunit alpha i2)
- GNAO1 (G protein subunit alpha o1)
- GNAS (GNAS complex locus)
- GNB1 (G protein subunit beta 1)
- GNB2 (G protein subunit beta 2)
- GNB3 (G protein subunit beta 3)
- GNB5 (G protein subunit beta 5)
- GRK3 (G protein-coupled receptor kinase 3)
- GRK6 (G protein-coupled receptor kinase 6)
- MAPK1 (mitogen-activated protein kinase 1)
- MAPK14 (mitogen-activated protein kinase 14)
- MAPK3 (mitogen-activated protein kinase 3)
- MAPK8 (mitogen-activated protein kinase 8)
- MAPK9 (mitogen-activated protein kinase 9)
- NFKB1 (nuclear factor kappa B subunit 1)
- NFKBIA (NFKB inhibitor alpha)
- PLCB3 (phospholipase C beta 3)
- PLCG1 (phospholipase C gamma 1)
- PLCG2 (phospholipase C gamma 2)
- PRKCA (protein kinase C alpha)
- PRKCB (protein kinase C beta)
- PTK2 (protein tyrosine kinase 2)
- RELA (RELA proto-oncogene, NF-kB subunit)
